arachidonate-CoA ligase activity
Bos taurus, Gene Ontology annotations

Catalysis of the reaction: arachidonate + ATP + CoA = AMP + arachidonoyl-CoA + diphosphate + H+.

Identifier: GO:0047676
Parent terms: is a long-chain fatty acid-CoA ligase activity
Aspect: molecular function
Evidence codes: IBA biological aspect of ancestor; IEA electronic annotation

Genes annotated directly (1):
- ACSL4 (acyl-CoA synthetase long chain family member 4): enables, IBA

Genes annotated directly: enables, IEA (6):
- SLC27A4 (solute carrier family 27 member 4)
- ACSL1 (acyl-CoA synthetase long chain family member 1)
- ACSBG2 (acyl-CoA synthetase bubblegum family member 2)
- SLC27A1 (solute carrier family 27 member 1)
- ACSL6 (acyl-CoA synthetase long chain family member 6)
- ACSL5 (acyl-CoA synthetase long chain family member 5)
